rno-miR-218b
Rattus norvegicus, miRDB v6.0

Method: targets predicted by MirTarget, scored from 50 to 100; a score above 80 is most likely real

Predicted targets, score 80 to 90 (22):
- Adamts1 (ADAM metallopeptidase with thrombospondin type 1 motif, 1)
- Anxa5 (annexin A5)
- Cacnb2 (calcium voltage-gated channel auxiliary subunit beta 2)
- Cnot8 (CCR4-NOT transcription complex, subunit 8)
- Eif2a (eukaryotic translation initiation factor 2A)
- Fus (Fus RNA binding protein)
- Gfm2 (GTP dependent ribosome recycling factor mitochondrial 2)
- H2az1 (H2A.Z variant histone 1)
- Hcn4 (hyperpolarization activated cyclic nucleotide-gated potassium channel 4)
- Hnrnpm (heterogeneous nuclear ribonucleoprotein M)
- Patz1 (POZ (BTB) and AT hook containing zinc finger 1)
- Pdha1 (pyruvate dehydrogenase E1 subunit alpha 1)
- Phactr1 (phosphatase and actin regulator 1)
- Ppp1r3b (protein phosphatase 1, regulatory subunit 3B)
- Prkca (protein kinase C, alpha)
- Psmd5 (proteasome 26S subunit, non-ATPase 5)
- Srgap2 (SLIT-ROBO Rho GTPase activating protein 2)
- Tes (testin LIM domain protein)
- Ube3a (ubiquitin protein ligase E3A)
- Zfp36l2 (zinc finger protein 36, C3H type-like 2)
- Zfp384 (zinc finger protein 384)
- Zfp512b (zinc finger protein 512B)

Predicted targets, score 90 to 100 (8):
Srp72 Coq10b C1h19orf48 Ccnk Pfn2 Gmcl1 Nr4a3 Hapstr1
